Organism: Bos taurus
Source: Gene Ontology annotations
Aspect: biological process
Evidence codes: IBA biological aspect of ancestor; IEA electronic annotation

Genes annotated directly (1):
- TRPA1 (transient receptor potential cation channel subfamily A member 1): involved in, IBA

Genes annotated directly: involved in, IEA (7):
- GRIN1 (glutamate ionotropic receptor NMDA type subunit 1)
- GRIN2A (glutamate ionotropic receptor NMDA type subunit 2A)
- GRIN2B (glutamate ionotropic receptor NMDA type subunit 2B)
- GRIN2C (glutamate ionotropic receptor NMDA type subunit 2C)
- GRIN2D (glutamate ionotropic receptor NMDA type subunit 2D)
- SELENON (selenoprotein N)
- TRPM2 (transient receptor potential cation channel subfamily M member 2)

Further genes annotated to more specific terms (47):
A0AAA9S9T4, CACNA1C, CACNA1F, CACNA1G, CACNA1S, CCL3, CCR5, DDIT3, E1B863, ERO1A, F2R, FGF2, FKBP1A, FKBP1B, GP1BA, GP5, GP9, HTR2A, HTR2B, IBTK, ITPR1, ITPR2, ITPR3, LCK, LETM1,
NOL3, PKD2, PLCB1, PLCB4, PLCG1, PLCG2, PLCL2, PTPRC, RYR1, RYR2, SLC24A2, SLC24A4, SLC8B1, TMEM38A, TMEM38B, TMEM65, TPCN2, TRPM1, TRPV1, TRPV3, TRPV5, TRPV6

GO term: calcium ion transmembrane import into cytosol
A process in which a calcium ion is transported from one side of a membrane to the other into the cytosol by means of some agent such as a transporter or pore.
Identifier: GO:0097553
Parent terms: is a calcium ion transmembrane transport
Child terms with annotated genes: release of sequestered calcium ion into cytosol (38); calcium ion transport into cytosol (1); calcium ion import across plasma membrane (11)
